retinal ischemia
Homo sapiens, Harmonizome dataset DISEASES Text-mining Gene-Disease Association Evidence Scores

Set type: disease
Association: gene-disease associations from automated text-mining of biomedical literature
Measurement: association by text-mining

Genes (153):
FGF2, ADORA1, VEGFA, CASP3, ICAM1, DNTT, JUN, THY1, CARD17P, ADCYAP1, CHAT, BDNF, BMP8B, AQP12A, SELP, AQP9, RBM39, SOD2, CASP2, RAB43, TSPO, KCNJ10, HMOX1, HIF1A, NAPEPLD,
GPANK1, SLC7A1, CNTF, CALB2, IL6, CAST, PANX1, CAT, BAX, GLUL, CXCL10, PDGFC, NPY2R, FGF1, CALB1, DNM1L, SST, SLC17A8, BCL2L1, TXN, NGFR, SLC38A2, EPOR, NOS3, PSD,
HSPA4, EGR4, AQP4, GFAP, AGTR1, EDA, ATG3, PGF, FLT1, ARHGAP4, KDR, SLC1A3, RPSA, NMNAT1, MAPK8, CCL5, CYBB, RIPK3, SLC1A7, MMP9, OPA1, RBFOX3, PARP1, TET1, NOS1,
SLC6A6, AKT1, RGS1, EIF4G2, GPR17, UCN2, DMRTA1, SORT1, HRC, HOMER1, NCAN, OCLN, HSF1, ADNP, TRIB3, NRP2, CASP7, CCL2, BTG2, CXCL12, IGF1, RD3, FOS, DECR1, SLC1A2,
PXN, GJA1, PPP1R15A, NR4A3, POU4F1, GDNF, LAMP1, IKBKG, SLC17A6, AFG2A, RING1, SCG2, GRIA4, PPIB, PIK3R1, NLRP1, TGFB1, IGFBP2, CYP2J2, EDN1, NGB, SLC16A4, BAD, RBMS1, IGLL5,
PRKD1, FGF9, PDE4A, CREB1, TLR4, TAC1, ASIC1, KCNJ12, YARS1, PVALB, GZMM, SLC3A2, TARS1, SLC17A7, SIRT5, SIRT4, TIE1, SIRT7, IL1B, APBB1, CD34, NR4A1, VCAM1, CASP9, ATP6AP2,
TJP1, PRDX6, TNFRSF12A
